microRNA set: CD180
Species: Homo sapiens
Database: miEAA, miRTarBase mature

microRNAs (75):
- hsa-miR-214-3p
- hsa-miR-32-5p
- hsa-miR-383-3p
- hsa-miR-1288-5p
- hsa-miR-8485
- hsa-miR-149-3p
- hsa-miR-363-3p
- hsa-miR-7112-5p
- hsa-miR-1277-5p
- hsa-miR-16-5p
- hsa-miR-6799-5p
- hsa-miR-30c-1-3p
- hsa-miR-103a-3p
- hsa-miR-4325
- hsa-miR-362-3p
- hsa-miR-25-3p
- hsa-miR-4306
- hsa-miR-6883-5p
- hsa-miR-92b-3p
- hsa-miR-3913-5p
- hsa-miR-424-5p
- hsa-miR-4728-5p
- hsa-miR-7703
- hsa-miR-25-5p
- hsa-miR-6849-3p
- hsa-miR-497-5p
- hsa-miR-6513-5p
- hsa-miR-6788-5p
- hsa-miR-15b-5p
- hsa-miR-6500-3p
- hsa-miR-3619-5p
- hsa-miR-3122
- hsa-miR-92a-3p
- hsa-miR-761
- hsa-miR-3926
- hsa-miR-185-5p
- hsa-miR-15a-5p
- hsa-miR-195-5p
- hsa-miR-8076
- hsa-miR-658
- hsa-miR-4802-5p
- hsa-miR-4789-5p
- hsa-miR-7106-5p
- hsa-miR-887-5p
- hsa-miR-655-5p
- hsa-miR-450a-1-3p
- hsa-miR-367-3p
- hsa-miR-30c-2-3p
- hsa-miR-603
- hsa-miR-101-3p
- hsa-miR-5011-5p
- hsa-miR-548s
- hsa-miR-3941
- hsa-miR-4433a-3p
- hsa-miR-6089
- hsa-miR-6785-5p
- hsa-miR-6514-5p
- hsa-miR-3622b-5p
- hsa-miR-329-3p
- hsa-miR-4768-3p
- hsa-miR-3614-5p
- hsa-miR-6807-5p
- hsa-miR-107
- hsa-miR-582-5p
- hsa-miR-6838-5p
- hsa-miR-4789-3p
- hsa-miR-3190-5p
- hsa-miR-922
- hsa-miR-4291
- hsa-miR-190a-3p
- hsa-miR-5580-3p
- hsa-miR-4644
- hsa-miR-7977
- hsa-miR-5192
- hsa-miR-5702
